microRNA set: NONHSAG038800
Species: Homo sapiens
Database: miEAA, NPInter precursor

microRNAs (4):
hsa-mir-411 hsa-mir-137 hsa-mir-448 hsa-mir-122
